PC(18:1(11Z)/24:0)
Homo sapiens, Harmonizome dataset HMDB Metabolites of Enzymes

Link: http://www.hmdb.ca/metabolites/HMDB08091
Set type: metabolite
Association: protein-metabolite associations by manual literature curation
Measurement: association by literature curation

Genes (77):
PEMT, ATP11A, PLA2G6, SGMS2, PLD4, PLA2G4F, LCAT, PEBP1, MOGAT2, LYPLA1, PLD2, PLA2G3, ARFGAP1, PLSCR2, PITPNB, LPCAT2, LYPLA2, PITPNM1, PLA2G4A, PLD1, PITPNM3, SGMS1, PLA2G2D, BDH1, PLTP,
PLSCR1, PLB1, PLA2G2C, PLA2G1B, PLA2G4C, ATP8B2, PNPLA6, PLSCR3, PLA2G2A, PITPNA, LRAT, ATP11B, PLA2G10, PCTP, PLA2G4E, ATP10B, PCYT1A, PLD6, PLA2G5, ATP8B4, PLA2G4D, PEBP4, PCYT1B, APOA5, PTDSS1,
PLCD3, PLSCR5, LPCAT1, PLA2G15, LPCAT3, ATP9A, ABCB4, CEPT1, CLC, PLA2G12B, CHKA, ATP8B3, ATP10A, PITPNM2, PLA2G12A, PLA2G2F, PLD3, SCGB1A1, ATP11C, ATP8B1, PLA2G2E, ATP8A2, CHPT1, PLA2G4B, ATP10D,
PLSCR4, ATP8A1
